microRNA set: RP11-504P24.3
Species: Homo sapiens
Database: miEAA, NPInter mature

microRNAs (1):
- hsa-miR-106a-3p
